# thermotaxis

Organism: Escherichia coli K-12
Source: Gene Ontology annotations
Aspect: biological process
Evidence codes: IDA direct assay

The directed movement of a motile cell or organism in response to a temperature gradient. Movement may be towards either a higher or lower temperature.

Genes annotated directly (2):
- CheA(L): acts upstream of or within, IDA PMID:29184123
- cheY (chemotaxis protein CheY): acts upstream of or within, IDA PMID:29184123

Identifier: GO:0043052
Synonyms: taxis in response to temperature stimulus
Parent terms: is a response to temperature stimulus; is a taxis
